Organism: Bos taurus
Source: Gene Ontology annotations
Aspect: molecular function
Evidence codes: IEA electronic annotation; ISS sequence or structural similarity

Genes annotated directly (4):
- ADCY10 (adenylate cyclase 10): enables, IEA
- CASTOR1: enables, IEA
- GMPPA (GDP-mannose pyrophosphorylase A): enables, IEA
- NLRP3 (NLR family pyrin domain containing 3): enables, ISS

Further genes annotated to more specific terms (48):
AUNIP, DMC1, EFCAB9, EFHB, EFHD1, EFHD2, ERCC6, ICA1, MICU1, MICU3, MLH1, MLH3, MSH2, MSH3, MSH4, MSH5, MSH6, NDUFS2, OSBPL1A, PARK7, PELO, PICK1, PMS1, PMS2, RAD51,
RAD51B, RAD51C, RAD51D, RILP, SAR1A, SAR1B, SCN7A, SIRT6, SLC38A9, SLC39A4, SYT1, SYT10, SYT12, SYT15B, SYT17, SYT3, SYT8, TMEM63A, TMEM63B, TMEM63C, XPC, XRCC2, XRCC3

GO term: molecular sensor activity
Binding to a molecule and eliciting a change in the protein's activity in response to the intracellular level of that molecule.
Identifier: GO:0140299
Synonyms: small molecular sensor activity; small molecule sensing activity
Parent terms: is a molecular function regulator activity
Child terms with annotated genes: osmosensor activity (4); oxygen sensor activity (2); lipid sensor activity (3); membrane curvature sensor activity (2); DNA damage sensor activity (20); metal ion sensor activity (14); amino acid sensor activity (2); stalled ribosome sensor activity (1)
